# oxidoreductase activity, acting on the CH-NH2 group of donors, oxygen as acceptor

Organism: Aspergillus nidulans FGSC A4
Source: Gene Ontology annotations
Aspect: molecular function
Evidence codes: IEA electronic annotation

Catalysis of an oxidation-reduction (redox) reaction in which a CH-NH2 group acts as a hydrogen or electron donor and reduces an oxygen molecule.

Genes annotated directly: enables, IEA (4):
- ANIA_05690 (amine oxidase)
- ANIA_02532 (copper amine oxidase)
- ANIA_01586 (amine oxidase)
- ANIA_08454 (uncharacterized protein)

Further genes annotated to more specific terms (11):
- ANIA_10290 (pyridoxamine-phosphate oxidase PDX3)
- ANIA_07187 (FAD-dependent oxidoreductase)
- ANIA_05276 (flavin monoamine oxidase family protein)
- ANIA_01808 (uncharacterized protein)
- ANIA_02566 (uncharacterized protein)
- ANIA_10863 (FAD-dependent oxidoreductase)
- ANIA_02350 (protein sarA)
- ANIA_08359 (flavin monoamine oxidase family protein)
- ANIA_00174 (FAD-dependent oxidoreductase)
- ANIA_03291 (flavin monoamine oxidase family protein)
- ANIA_07641 (peroxisomal copper amine oxidase)

Identifier: GO:0016641
Parent terms: is a oxidoreductase activity, acting on the CH-NH2 group of donors
Child terms with annotated genes: pyridoxamine phosphate oxidase activity (1); monoamine oxidase activity (14)
